Abnormal pulmonary interstitial morphology
Homo sapiens, Human Phenotype Ontology gene annotations

Abnormality of the lung parenchyma extending to the pulmonary interstitium and leading to diffuse pulmonary fibrosis.

Identifier: HP:0006530
Synonyms: Abnormal lung parenchyma morphology; Abnormality in area between air sacs in lung; Interstitial lung disease; Interstitial pulmonary disease
Parent terms: is a Abnormal lung morphology
Child terms with annotated genes: Pulmonary fibrosis (77); Desquamative interstitial pneumonitis (4); Interstitial pneumonitis (20); Hypersensitivity pneumonitis (1); Bronchiolitis obliterans organizing pneumonia (2); Bronchiolitis obliterans (2); Honeycomb lung (14); Peribronchovascular interstitial thickening (53); Pulmonary interstitial high-resolution computed tomography abnormality (25); Usual interstitial pneumonia (15); Lipoid pneumonia (1); Pulmonary interstitial lymphocyte infiltration (6); Pulmonary Langerhans cell histiocytosis (2)

Genes with this phenotype in their diseases (39):
- ABCA3 (ATP binding cassette subfamily A member 3): Idiopathic pulmonary fibrosis (ORPHA:2032, very frequent)
- ADAMTSL2 (ADAMTS like 2): Geleophysic dysplasia (ORPHA:2623, occasional)
- AGR2 (anterior gradient 2, protein disulphide isomerase family member): respiratory infections, recurrent, and failure to thrive with or without diarrhea (OMIM:620233, 1/13)
- AP3D1 (adaptor related protein complex 3 subunit delta 1): Hermansky-Pudlak syndrome 10 (OMIM:617050, 1/1)
- ATP11A (ATPase phospholipid transporting 11A): Idiopathic pulmonary fibrosis (ORPHA:2032, very frequent)
- BTNL2 (butyrophilin like 2): sarcoidosis, susceptibility to, 2 (OMIM:612387)
- COPA (coat protein complex I subunit alpha): autoimmune interstitial lung disease-arthritis syndrome (OMIM:616414, 9/9)
- DPP9 (dipeptidyl peptidase 9): Idiopathic pulmonary fibrosis (ORPHA:2032, very frequent)
- DSP (desmoplakin): Idiopathic pulmonary fibrosis (ORPHA:2032, very frequent)
- FAM13A (family with sequence similarity 13 member A): Idiopathic pulmonary fibrosis (ORPHA:2032, very frequent)
- FARSA (phenylalanyl-tRNA synthetase subunit alpha): Rajab interstitial lung disease with brain calcifications 2 (OMIM:619013, 1/1)
- FARSB (phenylalanyl-tRNA synthetase subunit beta): Rajab interstitial lung disease with brain calcifications 1 (OMIM:613658, 6/6)
- FBN1 (fibrillin 1): Geleophysic dysplasia (ORPHA:2623, occasional)
- GBA1 (glucosylceramidase beta 1): Gaucher disease type I (OMIM:230800); Gaucher disease-ophthalmoplegia-cardiovascular calcification syndrome (ORPHA:2072, very rare); Gaucher disease type 3 (ORPHA:77261, occasional); 2 more
- HLA-DRB1 (major histocompatibility complex, class II, DR beta 1): sarcoidosis (OMIM:181000)
- HMOX1 (heme oxygenase 1): Heme oxygenase-1 deficiency (ORPHA:562509, occasional)
- ITGA3 (integrin subunit alpha 3): epidermolysis bullosa, junctional 7, with interstitial lung disease and nephrotic syndrome (OMIM:614748, 2/3)
- LTBP3 (latent transforming growth factor beta binding protein 3): Geleophysic dysplasia (ORPHA:2623, occasional)
- MARS1 (methionyl-tRNA synthetase 1): severe early-onset pulmonary alveolar proteinosis due to MARS deficiency (OMIM:615486, 1/1); Autosomal recessive spastic paraplegia type 70 (ORPHA:401835, frequent)
- MUC5B (mucin 5B, oligomeric mucus/gel-forming): Idiopathic pulmonary fibrosis (ORPHA:2032, very frequent)
- NKX2-1 (NK2 homeobox 1): Brain-lung-thyroid syndrome (ORPHA:209905, occasional)
- PAK2 (p21 (RAC1) activated kinase 2): Knobloch syndrome 2 (OMIM:618458, 2/2)
- PARN (poly(A)-specific ribonuclease): Idiopathic pulmonary fibrosis (ORPHA:2032, very frequent)
- RNF168 (ring finger protein 168): RIDDLE syndrome (ORPHA:420741, occasional)
- RTEL1 (regulator of telomere elongation helicase 1): Idiopathic pulmonary fibrosis (ORPHA:2032, very frequent)
- SCARB2 (scavenger receptor class B member 2): Gaucher disease type 1 (ORPHA:77259, occasional)
- SFTPA1 (surfactant protein A1): Idiopathic pulmonary fibrosis (ORPHA:2032, very frequent)
- SFTPA2 (surfactant protein A2): Idiopathic pulmonary fibrosis (ORPHA:2032, very frequent)
- SFTPB (surfactant protein B): Neonatal acute respiratory distress syndrome due to SP-B deficiency (ORPHA:217563, very frequent)
- SFTPC (surfactant protein C): Idiopathic pulmonary fibrosis (ORPHA:2032, very frequent)
- SLC7A7 (solute carrier family 7 member 7): Lysinuric protein intolerance (ORPHA:470, frequent)
- SMPD1 (sphingomyelin phosphodiesterase 1): Chronic visceral acid sphingomyelinase deficiency (ORPHA:77293, frequent); Infantile neurovisceral acid sphingomyelinase deficiency (ORPHA:77292, very frequent); Niemann-Pick disease type B (OMIM:607616, 2/15); 1 more
- STN1 (STN1 subunit of CST complex): Idiopathic pulmonary fibrosis (ORPHA:2032, very frequent)
- STXBP2 (syntaxin binding protein 2): familial hemophagocytic lymphohistiocytosis 5 (OMIM:613101, 1/1)
- TERC (telomerase RNA component): Idiopathic pulmonary fibrosis (ORPHA:2032, very frequent)
- TERT (telomerase reverse transcriptase): Idiopathic pulmonary fibrosis (ORPHA:2032, very frequent)
- TINF2 (TERF1 interacting nuclear factor 2): dyskeratosis congenita, autosomal dominant 3 (OMIM:613990, 1/2)
- TRAF3 (TNF receptor associated factor 3): immunodeficiency 132B (OMIM:621096, 1/1)
- ZNFX1 (zinc finger NFX1-type containing 1): immunodeficiency 91 and hyperinflammation (OMIM:619644, 1/4)

Genes in whose patients this phenotype was looked for and not seen (1):
- SOX17 (SRY-box transcription factor 17): primary pulmonary hypertension 7 (OMIM:621248, 0/4)

Further genes annotated to more specific terms (132):
DRC2 ZMYND10 DKC1 AP3B1 NPC2 LRRC56 MCIDAS FAS ODAD3 PLEC DNAAF11 EIF2AK4 NAF1 AIRE SPAG1 BTK STK36 NME5 RPGR SPEF2 DNAAF3 STAT5B CCNO NDUFAF6 FOXP3
MAP2K1 HLA-B DNAL1 FASLG PSMC3IP DAW1 DNAAF5 RAG1 DNAH7 IRF5 HLA-DPA1 DNAJB4 STING1 DNAAF1 OFD1 SLC34A1 FAM111B DNAI2 DNAH9 POLR3H NRAS SLC34A2 EHHADH CSF2RB KIAA0319L
BMP15 NHP2 DNAI1 ASAH1 CCDC40 RSPH3 MRPS22 DNAAF19 TTC12 RCBTB1 STAT3 CTC1 DNAAF6 PLCG2 FOXJ1 DNAH5 CTLA4 NME8 THOC2 RPA1 SPINK5 CCDC39 HYDIN RAC2 CFAP300
NOP10 CFAP298 ZSWIM7 DOCK2 ZCCHC8 CAV1 CFAP74 CYBC1 POT1 BRWD1 DRC4 NSMCE3 GAS2L2 MSH4 UNC119 PTPN22 BNC1 BMPR2 DNAH1 NUP107 ITPR3 HPS4 IL2RA NEK10 RSPH4A
NR5A1 CSF2RA PRTN3 ODAD2 DRC1 DNAAF4 CCR6 HLA-DPB1 FSHR HPS1 CLXN DNAH11 HCK SPIDR ODAD4 CASP10 IL2RB DNAJB13 SP110 RSPH1 IL1RN RSPH9 FIGLA COL3A1 GATM
BACH2 TOM1 CFAP221 DNAAF2 ODAD1 PIK3CG CCN2
